GO term: chloride-activated potassium channel activity
Species: Sus scrofa
Database: Gene Ontology annotations
Description: Enables the transmembrane transfer of a potassium cation by a channel that opens when a chloride ion has been bound by the channel complex or one of its constituent parts.
Identifier: GO:0070089
Parent terms: is a potassium channel activity; is a monoatomic ion-gated channel activity; is a ligand-gated monoatomic cation channel activity
Aspect: molecular function
Evidence codes: IEA electronic annotation

Genes annotated directly (1):
- KCNT2 (potassium sodium-activated channel subfamily T member 2): enables, IEA
